Organism: Homo sapiens
Source: DisGeNET, curated associations
Class: Finding

Associated genes (8):
- SCN9A (sodium voltage-gated channel alpha subunit 9): score 0.40; CTD; 1 papers
- ABCB11 (ATP binding cassette subfamily B member 11): score 0.40; CTD; 1 papers
- F2RL1 (F2R like trypsin receptor 1): score 0.30; CTD; 1 papers
- HRH1 (histamine receptor H1): score 0.30; CTD; 1 papers
- OPRM1 (opioid receptor mu 1): score 0.30; CTD; 1 papers
- TAC1 (tachykinin precursor 1): score 0.30; CTD; 1 papers
- TPSAB1 (tryptase alpha/beta 1): score 0.30; CTD; 1 papers
- HRH4 (histamine receptor H4): score 0.30; CTD; 1 papers

Disease: Pruritus
UMLS: C0033774
